# BINIMETINIB

Organism: Homo sapiens
Source: Harmonizome dataset DGIdb Drug Targets 2026
Set type: drug
Association: protein-drug associations by data aggregation and curation
Measurement: association by data aggregation

Genes (19):
- BRAF (B-Raf proto-oncogene, serine/threonine kinase)
- MAP2K7 (mitogen-activated protein kinase kinase 7)
- NRAS (NRAS proto-oncogene, GTPase)
- MAP2K1 (mitogen-activated protein kinase kinase 1)
- NF1 (neurofibromin 1)
- MAP2K2 (mitogen-activated protein kinase kinase 2)
- MAP2K5 (mitogen-activated protein kinase kinase 5)
- MAP2K3 (mitogen-activated protein kinase kinase 3)
- MAP2K6 (mitogen-activated protein kinase kinase 6)
- MAP2K4 (mitogen-activated protein kinase kinase 4)
- APC (APC regulator of Wnt signaling pathway)
- KRAS (KRas proto-oncogene, GTPase)
- UGT1A1 (UDP glucuronosyltransferase family 1 member A1)
- HRAS (HRas proto-oncogene, GTPase)
- KIT (KIT proto-oncogene, receptor tyrosine kinase)
- PTEN (phosphatase and tensin homolog)
- ATM (ATM serine/threonine kinase)
- JAK2 (Janus kinase 2)
- PIK3CA (phosphatidylinositol-4,5-bisphosphate 3-kinase catalytic subunit alpha)

Link: https://dgidb.org/results?searchType=drug&searchTerms=BINIMETINIB
